Organism: Bos taurus
Source: Gene Ontology annotations
Aspect: biological process
Evidence codes: IEA electronic annotation

Genes annotated directly (1):
- WNT4 (Wnt family member 4): involved in, IEA

Further genes annotated to more specific terms (1):
- FOXL2 (forkhead box L2)

GO term: female sex determination
The specification of female sex of an individual organism.
Identifier: GO:0030237
Parent terms: is a sex determination; part of multicellular organism development
Child terms with annotated genes: female somatic sex determination (1)
